Organism: Homo sapiens
Source: ChEA3 tissue library, endocrine glands
Content: genes co-expressed with the factor in samples of this tissue

Co-expressed genes (300):
ZNF737, ZNF506, C2CD3, ZNF665, TMEM266, TCAF2, TBC1D32, RAB21, CDH17, XRRA1, KIR3DX1, ZNF266, FRY, ALG11, ZNF254, SRGAP3, CCR4, ZNF595, SHANK2, AC090498.1, GK5, CDKL5, ZNF419, ALG9, NIPAL1,
NOA1, ABHD18, ZNF85, MGAT4C, KCNJ6, ZNF253, FAM161A, SPN, ZNF445, ZNF483, ZNF814, SFXN5, THAP6, LRRK1, MYORG, XPNPEP3, ZNF561, ZNF793, ZNF780B, SMPD3, SLC35A3, PDE3B, RP11-291L19.1, MARVELD3, ZNF90P3,
ZNF43, CASP10, SLC22A11, COG8, ZNF208, PCDHGA6, MAN1C1, PARP15, KLF2P4, DAAM1, MTHFD2P1, ZNF3, EFR3B, RP11-146D12.6, RP11-327I22.3, LRCH3, PPIL3, OR1L4, RPS12P10, ZNF333, HNRNPA1P54, FAM110D, PPIAP21, DGCR5, RP1-134O19.3,
RGS16, CACNG8, PAQR8, A2ML1, RP11-2I17.1, LRRC10, MED28, KB-1562D12.2, SLC35F1, OR5C1, RP11-972L6.2, AC006499.1, SULT1C4, PPP1R27, ALOX12P2, DISP2, HINFP, ZNF549, KIN, PCNPP4, RASGRP3, MR1, ZNF8, RP11-438N5.4, DACT3,
CTC-260E6.7, OR6V1, SLC9A4, ZNF268, AC007679.4, ADH7, PANO1, TRIM41, ZNF528, HSPE1P28, PCBD2, MRPS33P2, ZKSCAN3, PEX26, MTND5P20, ANKRD36, CCDC171, CTD-2522B17.8, PAN3, CTC-470E21.1, BNIP3P20, ZC3H8, CTD-2206N4.4, POMK, RP4-569D19.5,
RP11-154D6.2, TTLL7, RPP14, PPIAL4C, FAM228B, GSTO2, ZNF37BP, UBR1, MAPKAPK5, ING5, AC006499.4, MTCO2P29, RP5-879K22.1, RPL17P40, OR2F2, PMP2, AC068287.1, KLF8, AC023449.2, AC006499.3, ZNF577, FAM227B, LINC02210, RP11-459O16.7, RAF1P1,
ZNF280B, ANKS3, INTU, CYP2B6, NXNL2, RP11-486A14.1, PNPLA1, PDCD6IPP2, ZNF529, AGBL3, DOC2A, KRABD5, RP4-669B10.6, FPR2, RP11-161N3.3, FKBP1AP2, CTD-2554C21.2, AC128677.3, AACS, RP1-267D11.1, NRDE2, ZNF90, RPL7P23, ELOCP22, ZNF347,
DOCK7, DSG3, ATRIP, COX6B1P6, RP11-439K3.4, FABP5P5, MTCO1P21, KLHL35, RP5-1050K3.3, CCL15, MTO1, CTD-2293H3.3, RP11-179D22.1, RP11-500K19.2, ZNF70, MRPS21P9, ACOT11, MTND2P11, RP11-108M11.3, INTS6, RP11-697N18.2, KB-1907C4.2, UBE2Q2P1, SCLY, AC008171.1,
ZNF587, RP11-331H13.1, CIAO2AP1, RP5-1173P7.1, RP11-456J20.2, OR1C1, LRTM1, RP11-367H5.8, RP11-349F21.1, WDR31, ACOT2, NIBAN3, RP11-731D1.3, DENND4A, OR52B2, RP11-1252D15.1, RP11-882I15.1, AC073476.1, AC006499.2, RP11-384L8.2, RND1, SHISA9, CTC-422A18.1, RP11-457I16.4, SULT1B1,
CTC-260E6.12, RP11-76N22.1, RP5-1100E15.4, FABP5P15, RP11-417B4.3, MTCO1P46, RP11-330C7.4, RP11-529O20.2, CEACAM5, RPL39P26, RP11-351O1.3, OR10S1, TAS2R40, PTGR3, AC137527.2, ATAD2B, PRR20C, CRIPTOP4, DAND5, GS1-164F24.1, OR6T1, ATP6V0E1P3, AC074338.4, ZNF646P1, RP11-11N6.1,
MRPL51P2, OR2Q1P, DNAJC19P6, WDR59, IGHVII-30-43, CPB1, RP11-491H9.4, UBE3D, ADAM32, KLRD1, MRPS23, RP11-99E15.3, FTH1P14, TRMT112P2, F2RL3, RP11-201O14.2, MTATP6P22, RP11-487E1.2, DNAJC19P4, MTND4P11, MIOX, NDUFB9P3, ARHGEF9, CTC-523E23.9, AC063979.1,
AASS, ADAM3B, RP11-483G21.3, HMGN1P28, ATP1A4, AC136289.1, CLEC2A, MTCO2P33, OR2BH1P, SLC30A7, CYCSP25, TMEM212, AL355480.4, KRTAP12-4, BKGD, CTD-2342N23.2, RP11-64K10.1, P2RX5-TAX1BP3, UBE2FP2, CYP3A5, RP6-60B16.1, EIF2AP4, RHBG, NR1I3, CEP44

Transcription factor: ZNF585B (zinc finger protein 585B)
